Organism: Drosophila melanogaster
Source: FlyEnrichr library GO Biological Process GeneRIF
Set type: genes linked to the term through PubMed papers that mention both

Genes (10):
AGO2, Atf3, Chro, Cp190, CTCF, Kdm4A, Lam, mod(mdg4), shep, su(Hw)

Gene set: chromatin organization (GO:0006325)
